Transcription factor: ZNF770 (zinc finger protein 770)
Species: Homo sapiens
Database: ChEA3 tissue library, circulatory
Content: genes co-expressed with the factor in samples of this tissue

Co-expressed genes (300):
FYTTD1, REST, CUL5, ZNF654, DPP8, RBM27, PDS5A, RC3H2, ERCC4, RHOT1, ZNF24, PHF20L1, USP25, UBR1, PPP4R3B, CPSF2, ARL5B, SLK, ROCK2, BBX, KIF5B, CSNK1A1, RSF1, ZBTB11, XRN1,
TNKS2, DIS3, WAPL, RAP2A, LTN1, FNDC3A, PPP4R2, PRKD3, SBNO1, PCM1, SOCS4, ATRX, CHD1, KPNA4, APPBP2, SIKE1, MORC3, ZBTB33, PBRM1, BNIP2, GCFC2, RLIM, SCYL2, MTMR6, ZNF451,
ZNF148, SENP6, EXOC5, ATE1, CLPX, ZNF507, APPL1, ARFGEF1, RIF1, MTMR9, MED13, SMAD5, ZNF518B, WASHC4, PLEKHA8, FEM1B, PALS2, MIB1, TOGARAM1, UEVLD, DCAF10, PANK3, PDS5B, TMF1, FAM199X,
ZNF644, GABPA, GNB4, PPP4R3A, PRR14L, MOB1A, ZZZ3, PMS1, ZNF28, SMAD4, CACUL1, ACBD5, CREB1, ARPP19, USP47, EEA1, TASOR, TRIP11, RPS6KB1, RAB3GAP2, ITSN2, FBXO28, ARL5A, SUDS3, ZMYM2,
UBE3A, MIER3, ATF2, RBAK, DCAF17, DDX6, UBA6, PGGT1B, DNAJB14, PKN2, UBXN7, XIAP, MAN1A2, METTL15, SAMD8, PPP1R12A, OTUD4, ITPRIPL2, IREB2, MBNL2, SRFBP1, RPS6KA3, TRAPPC8, CCSER2, NAA30,
CHM, PAPOLG, LIN7C, GAPVD1, CIPC, ATL2, KDM5A, THOC2, SKIC3, SPOPL, ZYG11B, POLK, SP3, TPP2, NAA16, NEMF, KTN1, TRIM33, IPO7, APC, RAB8B, CTDSPL2, SOS2, ZC3H11A, CDC40,
RANBP2, NSD3, DYRK1A, BDP1, CFAP97, ZDHHC21, EXOC8, RFC1, SEPSECS, TASOR2, ARIH1, LRCH2, ZEB1, CAMSAP2, ZDBF2, ZBED6, ZNF639, CTD-2245F17.3, INTS2, HAPSTR1, RLF, ATAD2B, FOXN2, BRWD3, USP38,
SKIL, SMARCA5, LCOR, LCORL, BAG5, LIG4, ZNF146, GOLGA4, SUZ12, ZNF254, TMOD3, ERCC6L2, G2E3, SLC33A1, SPAST, ICE2, PLEKHA1, ZNF555, SPCS3, ZNF486, HCFC2, SENP2, ZNF234, LNX2, PHIP,
YOD1, SYNJ2BP, ANKRD17, OPA1, BKGD, SMARCAD1, ZFYVE16, SLF2, HSPA4L, ZFX, CEP57, ZKSCAN1, RB1CC1, CEP295, ERBIN, PRKAR1A, DENND4A, STRN, CDK13, PRPF40A, BRD10, IPMK, ATP6V0A2, ADAM10, CCP110,
CHML, PIK3CA, STRN3, MBTD1, SNAPC3, COX18, ARMC8, MDM2, U2SURP, ZHX1, VPS54, E2F5, TAOK1, INTS8, WRN, ANGEL2, REV1, AHCTF1, MOB1B, CD2AP, FBXO30, ZMYND11, POLR2M, RICTOR, ANKRD26,
PIBF1, SMC5, CGGBP1, XPO4, VCPIP1, TNPO1, LYSMD3, TTBK2, BTBD1, ZNF252P, DDI2, CAPN7, STXBP4, CHD9, MATR3, CCDC50, FRYL, ZNF765, ZNF813, FNDC3B, DDX3X, KRR1, HIPK1, SBF2, N4BP2,
THAP5, NCKAP1, ZNF426, LRIG2, RBM26, UBXN4, PHF6, PPP2R5E, ZNF606, LATS1, TTC21B, ZNF800, DCUN1D4, RABEP1, B3GALNT2, USP3, RP11-382A20.3, KLHDC10, CCNT1, AEBP2, OTUD7B, BCLAF1, PURB, BOD1L1, CELF1
